Relations of Homo sapiens RNF11 in curated interaction databases, through Pathway Commons

RNF11 interacts with ACVR2A (IntAct/BioGRID) [PMID 28514442, 33961781]; ADAMTSL4 (IntAct) [PMID 32814053]; AKT1 (BioGRID) [PMID 16123141]; ANKRD13A (BIND/IntAct/BioGRID) [PMID 15231748, 31985874]; ANKRD13B (BioGRID) [PMID 31985874]; ANKRD13D (IntAct/BioGRID) [PMID 31985874, 32814053]; ANKRD28 (IntAct/BioGRID) [PMID 23414517]; ANKRD44 (IntAct) [PMID 32814053]; ANXA8 (IntAct) [PMID 32814053]; AP2A1 (BioGRID) [PMID 23751493]; AP2B1 (BioGRID) [PMID 23751493]; AP2M1 (BioGRID) [PMID 23751493]; AP2S1 (BioGRID) [PMID 23751493]; APOA2 (BioGRID) [PMID 31985874]; APP (IntAct/BioGRID) [PMID 21832049, 32814053]; AQP8 (IntAct) [PMID 32814053]; ARFGAP3 (IntAct) [PMID 32814053]; ARNT2 (IntAct) [PMID 32814053]; ASB13 (IntAct) [PMID 32814053]; ASB3 (IntAct) [PMID 32814053]; ASCC2 (BIND/IntAct/BioGRID/HPRD) [PMID 15231748]; ASCL4 (IntAct) [PMID 32814053]; ASIC4 (IntAct) [PMID 32814053]; ASNS (BioGRID) [PMID 33961781]; ATG10 (IntAct) [PMID 32814053].
RNF11 interacts with ATP10B (BioGRID) [PMID 31985874]; ATP2B1 (BioGRID) [PMID 31985874]; ATP6V1B1 (IntAct) [PMID 32814053]; ATP6V1B2 (IntAct) [PMID 32814053]; AUP1 (IntAct/BioGRID) [PMID 15231748]; BAG6 (IntAct) [PMID 32814053]; BAK1 (IntAct) [PMID 32814053]; BECN1 (IntAct) [PMID 32814053]; BMPR2 (IntAct/BioGRID) [PMID 28514442]; BRI3BP (BioGRID) [PMID 31985874]; BRK1 (IntAct) [PMID 32814053]; BRWD1 (IntAct) [PMID 32814053]; BSND (IntAct) [PMID 32814053]; C17orf49 (IntAct) [PMID 32814053]; C1orf162 (IntAct/BioGRID) [PMID 28514442, 33961781]; C8orf48 (IntAct) [PMID 32814053]; CALCOCO2 (BIND/IntAct/BioGRID/HPRD) [PMID 15231748]; CAMKK1 (IntAct) [PMID 32814053]; CBLB (IntAct/BioGRID/HPRD) [PMID 15231748]; CCDC127 (BIND/IntAct/BioGRID/HPRD) [PMID 15231748]; CD44 (BioGRID) [PMID 31985874]; CHCHD3 (BioGRID) [PMID 31985874]; CHUK (BioGRID) [PMID 31985874]; CLIP3 (IntAct) [PMID 32814053]; CNPY3 (IntAct) [PMID 32814053].
RNF11 interacts with CNST (IntAct) [PMID 32814053]; COPS3 (IntAct) [PMID 32814053]; CSNK1G3 (IntAct/BioGRID) [PMID 28514442, 33961781]; CSNK2A1 (BioGRID) [PMID 23751493]; CSNK2B (BioGRID) [PMID 23751493]; CSTA (IntAct) [PMID 32814053]; CXorf38 (IntAct) [PMID 32814053]; CYB5A (IntAct) [PMID 32814053]; DAP3 (BioGRID) [PMID 31985874]; DCAF8 (IntAct) [PMID 32814053]; DCUN1D1 (IntAct/BioGRID/HPRD) [PMID 15231748]; DDR1 (BioGRID) [PMID 33961781]; DDX39A (BioGRID) [PMID 32393512]; DMD (BioGRID) [PMID 31985874]; DMRTA1 (IntAct) [PMID 32814053]; DOK3 (IntAct) [PMID 32814053]; DPYSL5 (IntAct) [PMID 32814053]; DRG1 (BioGRID) [PMID 31985874]; DZIP3 (BioGRID) [PMID 28292929]; EED (IntAct) [PMID 32814053]; EGFR (BioGRID) [PMID 31985874]; EPN1 (IntAct/BioGRID/HPRD) [PMID 15231748]; EPN2 (BIND/HPRD) [PMID 15231748]; EPN3 (BIND/IntAct/BioGRID/HPRD) [PMID 15231748, 32814053]; EPS15 (BIND/IntAct/BioGRID/HPRD) [PMID 14755250, 23222715, 24377927].
RNF11 interacts with ERCC6 (BIND/IntAct/BioGRID/HPRD) [PMID 15231748]; ESM1 (IntAct) [PMID 32814053]; ESRP1 (IntAct) [PMID 32814053]; EXOSC10 (BioGRID) [PMID 31985874]; EYA3 (IntAct) [PMID 32814053]; FABP7 (IntAct) [PMID 32814053]; FAHD1 (IntAct) [PMID 32814053]; FAM117B (IntAct) [PMID 32814053]; FAM163A (IntAct) [PMID 32814053]; FAM98C (IntAct) [PMID 32814053]; FANCL (IntAct/BioGRID) [PMID 32296183]; FOSL1 (IntAct) [PMID 32814053]; G6PC1 (IntAct) [PMID 32814053]; GATA1 (IntAct) [PMID 32814053]; GATA2 (IntAct) [PMID 32814053]; GFOD1 (IntAct) [PMID 32814053]; GGA1 (BIND/IntAct/BioGRID/HPRD) [PMID 15231748, 20676133, 25195858, 37219487]; GGA2 (BioGRID) [PMID 25195858]; GGA3 (BIND/IntAct/BioGRID) [PMID 15231748, 25195858]; GNB2 (IntAct) [PMID 32814053]; GOLGA2P5 (IntAct) [PMID 32814053]; GPANK1 (IntAct) [PMID 32814053]; GPR141 (IntAct) [PMID 32814053]; GPSM3 (IntAct) [PMID 32814053]; GTF2H1 (BioGRID) [PMID 23751493].
RNF11 interacts with GTF2H4 (BioGRID) [PMID 23751493]; H3-5 (IntAct) [PMID 32814053]; H3C1 (IntAct) [PMID 32814053]; H3C10 (IntAct) [PMID 32814053]; H3C11 (IntAct) [PMID 32814053]; H3C12 (IntAct) [PMID 32814053]; H3C2 (IntAct) [PMID 32814053]; H3C3 (IntAct) [PMID 32814053]; H3C4 (IntAct) [PMID 32814053]; H3C6 (IntAct) [PMID 32814053]; H3C7 (IntAct) [PMID 32814053]; H3C8 (IntAct) [PMID 32814053]; HERC1 (BIND/HPRD) [PMID 15231748]; HERC2 (BIND/HPRD) [PMID 15231748]; HGS (BioGRID) [PMID 23222715]; HK3 (IntAct) [PMID 32814053]; HOXC4 (IntAct) [PMID 32814053]; HRNR (BioGRID) [PMID 31985874]; HUWE1 (BIND/BioGRID/HPRD) [PMID 15231748, 31985874]; IFITM3 (BioGRID) [PMID 31985874]; IGF2R (IntAct) [PMID 37219487]; IKBKB (BioGRID) [PMID 31985874]; IKBKE (BioGRID) [PMID 23308279]; IKBKG (BIND/IntAct/BioGRID/HPRD) [PMID 15231748]; IL16 (IntAct) [PMID 32814053].
RNF11 interacts with ING4 (IntAct) [PMID 32814053]; IQCF2 (IntAct) [PMID 32814053]; IQUB (IntAct) [PMID 32814053]; ITCH (BIND/IntAct/BioGRID/HPRD) [PMID 14559117, 19131965, 20676133, 22507528, 28292929, 31985874]; KBTBD4 (IntAct) [PMID 32814053]; KCTD13 (IntAct) [PMID 32814053]; KHNYN (BIND) [PMID 15231748]; KLF15 (IntAct) [PMID 32814053]; KLHL20 (IntAct) [PMID 32814053]; KRT33B (IntAct) [PMID 32814053]; KRTAP19-7 (IntAct) [PMID 32814053]; KRTAP8-1 (IntAct) [PMID 32814053]; LAMC3 (HPRD) [PMID 15231748]; LASP1 (IntAct) [PMID 32814053]; LCE1B (IntAct) [PMID 32814053]; LHX6 (IntAct) [PMID 32814053]; LHX8 (IntAct) [PMID 32814053]; LNX1 (IntAct) [PMID 32814053]; LOXL4 (IntAct) [PMID 32814053]; LPIN1 (IntAct) [PMID 32814053]; LRRC59 (BioGRID) [PMID 31985874]; LTN1 (BioGRID) [PMID 28292929]; MAX (IntAct) [PMID 32814053]; MECOM (IntAct) [PMID 32814053]; METTL27 (IntAct) [PMID 32814053].
RNF11 interacts with MLC1 (IntAct) [PMID 32814053]; MNAT1 (IntAct) [PMID 32814053]; MOGS (BioGRID) [PMID 31985874]; MPND (IntAct) [PMID 32814053]; MSN (BioGRID) [PMID 31985874]; MSRB3 (IntAct) [PMID 32814053]; MYO6 (IntAct/BioGRID/HPRD) [PMID 15231748]; MYOF (BioGRID) [PMID 31985874]; N4BP2L2 (HPRD) [PMID 15231748]; NEDD4 (BIND/IntAct/BioGRID/HPRD) [PMID 11042109, 15231748, 19953087, 20676133, 28292929, 31985874 and 2 more]; NEDD4L (IntAct/BioGRID/HPRD) [PMID 15231748, 28292929]; NGEF (IntAct) [PMID 32814053]; NHLRC2 (IntAct) [PMID 32814053]; NR1D2 (IntAct) [PMID 32814053]; NSMF (IntAct) [PMID 32814053]; NUDT1 (IntAct) [PMID 32814053]; NVL (IntAct) [PMID 32814053]; ODF2 (IntAct) [PMID 32814053]; OPTN (BIND/IntAct/BioGRID/HPRD) [PMID 15231748]; OTUB1 (IntAct) [PMID 32814053]; OTUD7B (IntAct) [PMID 32814053]; PARP11 (IntAct) [PMID 32814053]; PCMTD2 (IntAct) [PMID 32814053]; PDCD6IP (BIND/IntAct/BioGRID/HPRD) [PMID 15231748]; PDXP (BioGRID) [PMID 31985874].
RNF11 interacts with PHB1 (BioGRID) [PMID 31985874]; PHB2 (BioGRID) [PMID 31985874]; PLEKHB1 (IntAct) [PMID 32814053]; PLEKHG7 (IntAct) [PMID 32814053]; POC5 (IntAct) [PMID 32814053]; POLI (IntAct/BioGRID/HPRD) [PMID 15231748]; PRKAA2 (IntAct) [PMID 32814053]; PRKAB2 (IntAct) [PMID 32814053]; PRKN (IntAct) [PMID 32814053]; PRPS2 (IntAct) [PMID 32814053]; PSMB10 (IntAct) [PMID 32814053]; PSMB4 (IntAct) [PMID 32814053]; PSMB8 (IntAct) [PMID 32814053]; PSMD1 (BioGRID) [PMID 23751493]; PSMD10 (BioGRID) [PMID 23751493]; PSMD11 (BioGRID) [PMID 23751493]; PSMD12 (BioGRID) [PMID 23751493]; PSMD13 (BioGRID) [PMID 23751493]; PSMD14 (BioGRID) [PMID 23751493]; PSMD2 (BioGRID) [PMID 23751493]; PSMD3 (BioGRID) [PMID 23751493]; PSMD4 (BioGRID) [PMID 23751493]; PSMD5 (BioGRID) [PMID 23751493]; PSMD6 (BioGRID) [PMID 23751493]; PSMD7 (BioGRID) [PMID 23751493].
RNF11 interacts with PSMD8 (BioGRID) [PMID 23751493]; PTK6 (BioGRID) [PMID 31985874]; PTP4A1 (BioGRID) [PMID 31985874]; PTPRC (BIND/BioGRID/HPRD) [PMID 15231748]; PTPRF (BioGRID) [PMID 33961781]; QARS1 (BIND/IntAct/BioGRID/HPRD) [PMID 15231748, 21988832, 31985874, 32296183, 32814053]; QPCTL (BioGRID) [PMID 31985874]; RAB6A (BioGRID) [PMID 31985874]; RABGEF1 (BIND/IntAct/BioGRID/HPRD) [PMID 15231748, 32814053]; RAI2 (IntAct) [PMID 32814053]; RBM14 (IntAct) [PMID 32814053]; RHBDD2 (IntAct) [PMID 32814053]; RIPK1 (BioGRID/HPRD) [PMID 19131965]; RNF10 (IntAct) [PMID 32814053]; RNF112 (IntAct) [PMID 32814053]; RNF138 (IntAct) [PMID 32814053]; RNF14 (IntAct) [PMID 32814053]; RNF168 (BIND/IntAct/BioGRID/HPRD) [PMID 15231748, 32814053]; RNF183 (IntAct) [PMID 32814053]; RNF208 (IntAct) [PMID 32814053]; RNF216 (BIND/IntAct/BioGRID) [PMID 15231748]; RPS15A (IntAct) [PMID 32814053]; RPS27A (BIND/IntAct/BioGRID/HPRD) [PMID 14755250, 15231748, 31985874, 32814053]; RTN4 (BioGRID) [PMID 31985874]; RUSC1-AS1 (IntAct) [PMID 32814053].
RNF11 interacts with RYBP (IntAct) [PMID 32814053]; S100A11 (BioGRID) [PMID 31985874]; S100A8 (BioGRID) [PMID 31985874]; S100A9 (BioGRID) [PMID 31985874]; SAMD7 (IntAct) [PMID 32814053]; SAR1B (BioGRID) [PMID 33961781]; SDC2 (IntAct) [PMID 32814053]; SDCBP (BIND/IntAct/BioGRID/HPRD) [PMID 15231748, 28514442, 32814053]; SEMA4G (IntAct) [PMID 32814053]; SH3KBP1 (IntAct) [PMID 32814053]; SHFL (IntAct) [PMID 32814053]; SHOX2 (IntAct) [PMID 32814053]; SHROOM3 (BioGRID) [PMID 31985874]; SKIC8 (IntAct) [PMID 32814053]; SLC20A1 (BioGRID) [PMID 33961781]; SLC25A24 (BioGRID) [PMID 31985874]; SLC25A48 (IntAct/BioGRID) [PMID 28514442, 33961781]; SLC27A2 (BioGRID) [PMID 31985874]; SLC6A13 (IntAct) [PMID 32814053]; SMAD4 (BioGRID) [PMID 19528490]; SMURF1 (BIND/IntAct/BioGRID) [PMID 15231748, 28292929, 32814053]; SMURF2 (BIND/IntAct/BioGRID/HPRD) [PMID 14562029, 14755250, 15231748, 20676133, 28292929, 31985874]; SNAPC3 (IntAct) [PMID 32814053]; SNRNP70 (IntAct/BioGRID/HPRD) [PMID 15231748]; SNW1 (IntAct) [PMID 32814053].
RNF11 interacts with SOAT1 (IntAct/BioGRID) [PMID 28514442, 31985874, 33961781]; SPAG8 (IntAct) [PMID 32814053]; SPATA8 (IntAct) [PMID 32814053]; SPMIP4 (IntAct) [PMID 32814053]; SPPL2B (IntAct) [PMID 32814053]; SPRED2 (IntAct) [PMID 32814053]; SPRTN (BIND/HPRD) [PMID 15231748]; SPRY4 (IntAct) [PMID 32814053]; SPSB1 (IntAct) [PMID 32814053]; SPSB2 (IntAct) [PMID 32814053]; SRC (BioGRID) [PMID 33961781]; STAM (IntAct) [PMID 32814053]; STAM2 (BIND/IntAct/BioGRID/HPRD) [PMID 15231748, 23222715, 24377927, 32814053]; STAMBP (BIND/IntAct/BioGRID/HPRD) [PMID 14755250, 32814053]; STAT1 (BioGRID) [PMID 19131965]; STX4 (IntAct/BioGRID) [PMID 28514442]; SYT16 (IntAct) [PMID 32814053]; SYT3 (IntAct) [PMID 32814053]; TASOR2 (IntAct) [PMID 32814053]; TAX1BP1 (BIND/IntAct/BioGRID/HPRD) [PMID 15231748, 19131965]; TBK1 (BioGRID) [PMID 23308279]; TBPL1 (IntAct) [PMID 32814053]; TCEAL8 (IntAct) [PMID 32814053]; TDG (IntAct) [PMID 32814053]; TEAD1 (IntAct) [PMID 32814053].
RNF11 interacts with TENT5B (IntAct) [PMID 32814053]; TEX19 (IntAct) [PMID 32814053]; TFRC (BioGRID) [PMID 31985874]; TGFBR1 (BioGRID) [PMID 31985874]; TIMM17B (IntAct) [PMID 32814053]; TLE1 (IntAct) [PMID 32814053]; TMEM61 (IntAct) [PMID 32814053]; TMUB2 (IntAct) [PMID 32814053]; TNFAIP3 (BIND/IntAct/BioGRID/HPRD) [PMID 15231748, 19131965, 22507528, 23018911]; TNFRSF10B (IntAct/BioGRID) [PMID 28514442, 33961781]; TNIP1 (BIND/IntAct/BioGRID/HPRD) [PMID 15231748]; TNPO2 (IntAct/BioGRID) [PMID 28514442, 33961781]; TOLLIP (IntAct) [PMID 32814053]; TOM1L2 (IntAct/BioGRID/HPRD) [PMID 15231748]; TRAM1 (BioGRID) [PMID 31985874]; TRIM21 (IntAct) [PMID 32814053]; TRIM35 (IntAct) [PMID 32814053]; TRIM39 (IntAct) [PMID 32814053]; TSC1 (IntAct) [PMID 32814053]; TSC22D4 (IntAct) [PMID 32814053]; TUBGCP4 (IntAct) [PMID 32814053]; TXN (BioGRID) [PMID 31985874]; UBA52 (BIND/IntAct/BioGRID/HPRD) [PMID 14755250, 15231748, 32814053]; UBAC1 (BIND/IntAct/HPRD) [PMID 15231748, 32814053]; UBAC2 (IntAct) [PMID 32814053].
RNF11 interacts with UBASH3A (IntAct) [PMID 32814053]; UBB (BIND/IntAct/BioGRID/HPRD) [PMID 14562029, 14755250, 15231748, 28514442, 33961781]; UBC (BIND/IntAct/BioGRID/HPRD) [PMID 14755250, 15231748]; UBE2D1 (BIND/IntAct/BioGRID/HPRD) [PMID 14562029, 19549727, 19690564, 32296183]; UBE2D2 (BIND/IntAct/BioGRID/HPRD) [PMID 14562029, 15231748, 19549727, 19690564, 32296183]; UBE2D3 (BIND/IntAct/BioGRID) [PMID 14562029, 19549727, 19690564, 28292929]; UBE2D4 (BIND/IntAct/BioGRID/HPRD) [PMID 15231748, 19549727, 19690564, 21516116, 31515488, 32296183]; UBE2E1 (IntAct/BioGRID) [PMID 19549727]; UBE2E2 (IntAct/BioGRID) [PMID 19549727]; UBE2E3 (IntAct/BioGRID) [PMID 19549727, 32814053]; UBE2G1 (BioGRID) [PMID 28292929]; UBE2L3 (BioGRID) [PMID 28292929]; UBE2N (IntAct/BioGRID/HPRD) [PMID 15231748, 18615712, 19549727, 19690564, 23751493, 28292929 and 2 more]; UBE2O (BioGRID) [PMID 23751493]; UBE2U (IntAct/BioGRID) [PMID 19690564]; UBE2V1 (IntAct/BioGRID) [PMID 19549727, 28292929, 32814053]; UBE2V2 (BioGRID) [PMID 23751493]; UBQLN2 (BIND/IntAct/BioGRID/HPRD) [PMID 15231748, 32814053]; UBQLN4 (IntAct/BioGRID/HPRD) [PMID 15231748]; UBXN1 (IntAct) [PMID 32814053]; UIMC1 (IntAct) [PMID 32814053]; USP14 (BioGRID) [PMID 23751493]; USP2 (IntAct/BioGRID) [PMID 23751493, 32814053]; USP5 (BIND/IntAct/BioGRID/HPRD) [PMID 15231748, 23751493]; USP7 (BioGRID) [PMID 23751493].
RNF11 interacts with VAMP3 (IntAct/BioGRID) [PMID 28514442]; VCP (BioGRID) [PMID 31985874]; VDAC2 (IntAct/BioGRID) [PMID 31985874, 32814053]; VHL (IntAct) [PMID 32814053]; VPS37A (IntAct) [PMID 32814053]; VSX2 (IntAct) [PMID 32814053]; WDR77 (IntAct) [PMID 32814053]; WDR83 (IntAct) [PMID 32814053]; WWOX (IntAct) [PMID 32814053]; WWP1 (BIND/IntAct/BioGRID/HPRD) [PMID 15231748, 18724389, 28292929, 31985874]; WWP2 (BIND/IntAct/BioGRID/HPRD) [PMID 15231748, 28292929, 31985874, 32814053]; XRCC6 (IntAct) [PMID 32814053]; YAP1 (IntAct/BioGRID) [PMID 35044719]; YWHAQ (BioGRID) [PMID 16123141]; ZBTB24 (IntAct) [PMID 32814053]; ZC2HC1C (IntAct) [PMID 32814053]; ZDHHC20 (IntAct) [PMID 32814053]; ZFAND4 (IntAct) [PMID 32814053]; ZFYVE16 (IntAct/BioGRID) [PMID 15231748]; ZFYVE9 (IntAct/BioGRID/HPRD) [PMID 15231748, 23222715, 24377927]; ZKSCAN8 (IntAct) [PMID 32814053]; ZNF180 (IntAct) [PMID 32814053]; ZNF296 (IntAct) [PMID 32814053]; ZNF302 (IntAct) [PMID 32814053]; ZNF350 (BIND/IntAct/BioGRID/HPRD) [PMID 14755250].
RNF11 interacts with ZNF366 (IntAct) [PMID 32814053]; ZNF444 (IntAct) [PMID 32814053]; ZNF488 (IntAct) [PMID 32814053]; ZNF497 (IntAct) [PMID 32814053]; ZNF524 (IntAct) [PMID 32814053]; ZNF57 (IntAct) [PMID 32814053]; ZNF641 (IntAct) [PMID 32814053]; ZNF670 (IntAct) [PMID 32814053]; ZXDC (IntAct) [PMID 32814053].
RNF11 is in a complex with SMURF2 (CORUM) [PMID 14755250]; STAMBP (CORUM) [PMID 14755250].